Gene set: Li-Fraumeni syndrome ORPHA:524
Species: Homo sapiens
Database: Enrichr library Orphanet Augmented 2021
Set type: genes associated with a disease
Resource: http://www.orphadata.org/

Genes (104):
- TTK (TTK protein kinase)
- ERCC6L (ERCC excision repair 6 like DNA helicase)
- KIF11 (kinesin family member 11)
- FANCI (FA complementation group I)
- TOP2A (DNA topoisomerase II alpha)
- NUSAP1 (nucleolar and spindle associated protein 1)
- CDK1 (cyclin dependent kinase 1)
- HJURP (Holliday junction recognition protein)
- SGO2 (shugoshin 2)
- CDK2 (cyclin dependent kinase 2)
- RRM2 (ribonucleotide reductase regulatory subunit M2)
- CENPF (centromere protein F)
- SHCBP1 (SHC binding and spindle associated 1)
- NDC80 (NDC80 kinetochore complex component)
- CLSPN (claspin)
- KIF14 (kinesin family member 14)
- ORC1 (origin recognition complex subunit 1)
- SGO1 (shugoshin 1)
- AURKB (aurora kinase B)
- EME1 (essential meiotic structure-specific endonuclease 1)
- KIF18B (kinesin family member 18B)
- RAD51AP1 (RAD51 associated protein 1)
- CKAP2L (cytoskeleton associated protein 2L)
- CEP55 (centrosomal protein 55)
- GINS1 (GINS complex subunit 1)
- HMMR (hyaluronan mediated motility receptor)
- KIF18A (kinesin family member 18A)
- ESPL1 (extra spindle pole bodies like 1, separase)
- BRCA2 (BRCA2 DNA repair associated)
- FOXM1 (forkhead box M1)
- CDC45 (cell division cycle 45)
- MYBL2 (MYB proto-oncogene like 2)
- NEK2 (NIMA related kinase 2)
- RAD51 (RAD51 recombinase)
- AURKA (aurora kinase A)
- EXO1 (exonuclease 1)
- KIF23 (kinesin family member 23)
- MTHFD2 (methylenetetrahydrofolate dehydrogenase (NADP+ dependent) 2, methenyltetrahydrofolate cyclohydrolase)
- UBE2C (ubiquitin conjugating enzyme E2 C)
- FBXO5 (F-box protein 5)
- POLQ (DNA polymerase theta)
- PARPBP (PARP1 binding protein)
- PCLAF (PCNA clamp associated factor)
- BRIP1 (BRCA1 interacting DNA helicase 1)
- TRIP13 (thyroid hormone receptor interactor 13)
- CENPN (centromere protein N)
- NEIL3 (nei like DNA glycosylase 3)
- DIAPH3 (diaphanous related formin 3)
- KIF20A (kinesin family member 20A)
- CDKN2A (cyclin dependent kinase inhibitor 2A)
- MDM2 (MDM2 proto-oncogene)
- ASPM (assembly factor for spindle microtubules)
- CDC25C (cell division cycle 25C)
- FANCD2 (FA complementation group D2)
- DDIAS (DNA damage induced apoptosis suppressor)
- MTFR2 (mitochondrial fission regulator 2)
- NUF2 (NUF2 component of NDC80 kinetochore complex)
- CENPI (centromere protein I)
- NCAPG (non-SMC condensin I complex subunit G)
- BIRC5 (baculoviral IAP repeat containing 5)
- CENPK (centromere protein K)
- GINS4 (GINS complex subunit 4)
- TPX2 (TPX2 microtubule nucleation factor)
- PTTG1 (PTTG1 regulator of sister chromatid separation, securin)
- CDCA2 (cell division cycle associated 2)
- MCM10 (minichromosome maintenance 10 replication initiation factor)
- NCAPH (non-SMC condensin I complex subunit H)
- TTF2 (transcription termination factor 2)
- CENPU (centromere protein U)
- UHRF1 (ubiquitin like with PHD and ring finger domains 1)
- ESCO2 (establishment of sister chromatid cohesion N-acetyltransferase 2)
- CHEK1 (checkpoint kinase 1)
- E2F7 (E2F transcription factor 7)
- ARHGAP11A (Rho GTPase activating protein 11A)
- HASPIN (histone H3 associated protein kinase)
- BUB1B (BUB1 mitotic checkpoint serine/threonine kinase B)
- MAD2L1 (mitotic arrest deficient 2 like 1)
- CHEK2 (checkpoint kinase 2)
- TP53 (tumor protein p53)
- TROAP (trophinin associated protein)
- BUB1 (BUB1 mitotic checkpoint serine/threonine kinase)
- EZH2 (enhancer of zeste 2 polycomb repressive complex 2 subunit)
- MKI67 (marker of proliferation Ki-67)
- SPC24 (SPC24 component of NDC80 kinetochore complex)
- STIL (STIL centriolar assembly protein)
- CCNB2 (cyclin B2)
- DTL (denticleless E3 ubiquitin protein ligase adapter)
- CDT1 (chromatin licensing and DNA replication factor 1)
- DLGAP5 (DLG associated protein 5)
- SKA3 (spindle and kinetochore associated complex subunit 3)
- CDC6 (cell division cycle 6)
- RFWD3 (ring finger and WD repeat domain 3)
- PRR11 (proline rich 11)
- RCC1 (regulator of chromosome condensation 1)
- SMC4 (structural maintenance of chromosomes 4)
- KNL1 (kinetochore scaffold 1)
- SKA1 (spindle and kinetochore associated complex subunit 1)
- CENPA (centromere protein A)
- ASF1B (anti-silencing function 1B histone chaperone)
- MELK (maternal embryonic leucine zipper kinase)
- FANCA (FA complementation group A)
- HELLS (helicase, lymphoid specific)
- PRIM2 (DNA primase subunit 2)
- GTSE1 (G2 and S-phase expressed 1)
